TG(16:1(9Z)/18:3(9Z,12Z,15Z)/18:4(6Z,9Z,12Z,15Z))
Homo sapiens, Harmonizome dataset HMDB Metabolites of Enzymes

Link: http://www.hmdb.ca/metabolites/HMDB48935
Set type: metabolite
Association: protein-metabolite associations by manual literature curation
Measurement: association by literature curation

Genes (34):
MTTP, PNLIPRP2, PNPLA4, CES1, APOA5, LIPE, PNPLA3, LIPC, APOB, MOGAT2, PNLIP, PLB1, MOGAT1, CEL, DGAT1, APOA4, APOE, MOGAT3, PNLIPRP1, CPT1B, CPT2, SLC27A1, MGLL, LIPG, LPL,
DGAT2, CETP, CPT1A, LIPA, P4HB, APOA1, APOC3, LIPF, CD36
